Gene list: CD200 ccRCC, dataset: 8gkj6
Species: Homo sapiens
Database: Enrichr library Enrichr Users Contributed Lists 2020
Set type: gene lists contributed by users
Resource: https://maayanlab.cloud/Enrichr

Genes (124):
- ACVRL1 (activin A receptor like type 1)
- ADAMTS5 (ADAM metallopeptidase with thrombospondin type 1 motif 5)
- AFAP1L1 (actin filament associated protein 1 like 1)
- ANGPT2 (angiopoietin 2)
- AP3M2 (adaptor related protein complex 3 subunit mu 2)
- ARHGAP25 (Rho GTPase activating protein 25)
- ARHGEF15 (Rho guanine nucleotide exchange factor 15)
- ASTE1 (asteroid structure-specific endonuclease 1)
- BCL6B (BCL6B transcription repressor)
- BTBD3 (BTB domain containing 3)
- CALCRL (calcitonin receptor like receptor)
- CBLB (Cbl proto-oncogene B)
- CD34 (CD34 molecule)
- CD93 (CD93 molecule)
- CDH13 (cadherin 13)
- CDH5 (cadherin 5)
- CDK17 (cyclin dependent kinase 17)
- CEP68 (centrosomal protein 68)
- CLEC14A (C-type lectin domain containing 14A)
- CNRIP1 (cannabinoid receptor interacting protein 1)
- CTTNBP2NL (CTTNBP2 N-terminal like)
- CYYR1 (cysteine and tyrosine rich 1)
- DISC1 (DISC1 scaffold protein)
- DLC1 (DLC1 Rho GTPase activating protein)
- DLL4 (delta like canonical Notch ligand 4)
- ECSCR (endothelial cell surface expressed chemotaxis and apoptosis regulator)
- EDNRA (endothelin receptor type A)
- EFNB2 (ephrin B2)
- ELF2 (E74 like ETS transcription factor 2)
- ERG (ETS transcription factor ERG)
- ESAM (endothelial cell adhesion molecule)
- ETS1 (ETS proto-oncogene 1, transcription factor)
- FCHSD2 (FCH and double SH3 domains 2)
- FLI1 (Fli-1 proto-oncogene, ETS transcription factor)
- FLT1 (fms related receptor tyrosine kinase 1)
- FMNL3 (formin like 3)
- FYN (FYN proto-oncogene, Src family tyrosine kinase)
- GIMAP4 (GTPase, IMAP family member 4)
- GIMAP6 (GTPase, IMAP family member 6)
- GIMAP8 (GTPase, IMAP family member 8)
- GIPC3 (GIPC PDZ domain containing family member 3)
- GJA1 (gap junction protein alpha 1)
- GNG2 (G protein subunit gamma 2)
- GPR4 (G protein-coupled receptor 4)
- GRK5 (G protein-coupled receptor kinase 5)
- HDAC1 (histone deacetylase 1)
- HEY1 (hes related family bHLH transcription factor with YRPW motif 1)
- HIP1 (huntingtin interacting protein 1)
- INSR (insulin receptor)
- ITGA1 (integrin subunit alpha 1)
- JAG1 (jagged canonical Notch ligand 1)
- JAM3 (junctional adhesion molecule 3)
- KBTBD2 (kelch repeat and BTB domain containing 2)
- KCNE3 (potassium voltage-gated channel subfamily E regulatory subunit 3)
- KCNJ2 (potassium inwardly rectifying channel subfamily J member 2)
- KDR (kinase insert domain receptor)
- LAYN (layilin)
- LCA5 (lebercilin LCA5)
- LDB2 (LIM domain binding 2)
- LIX1L (limb and CNS expressed 1 like)
- LMO2 (LIM domain only 2)
- LRRC8C (leucine rich repeat containing 8 VRAC subunit C)
- LXN (latexin)
- MAP4K4 (mitogen-activated protein kinase kinase kinase kinase 4)
- MCAM (melanoma cell adhesion molecule)
- MEF2C (myocyte enhancer factor 2C)
- MFAP3 (microfibril associated protein 3)
- MMRN2 (multimerin 2)
- MYCT1 (MYC target 1)
- MYL12A (myosin light chain 12A)
- MYL12B (myosin light chain 12B)
- MYLIP (myosin regulatory light chain interacting protein)
- NOTCH1 (notch receptor 1)
- NR5A2 (nuclear receptor subfamily 5 group A member 2)
- NRP1 (neuropilin 1)
- OAZ2 (ornithine decarboxylase antizyme 2)
- OLFML2A (olfactomedin like 2A)
- P2RY1 (purinergic receptor P2Y1)
- PCDH12 (protocadherin 12)
- PCDH17 (protocadherin 17)
- PDCL (phosducin like)
- PDGFB (platelet derived growth factor subunit B)
- PDGFD (platelet derived growth factor D)
- PEA15 (proliferation and apoptosis adaptor protein 15)
- PECAM1 (platelet and endothelial cell adhesion molecule 1)
- PGM2L1 (phosphoglucomutase 2 like 1)
- PIK3C2B (phosphatidylinositol-4-phosphate 3-kinase catalytic subunit type 2 beta)
- PLK2 (polo like kinase 2)
- PLSCR4 (phospholipid scramblase 4)
- PLXNA2 (plexin A2)
- PRDM1 (PR/SET domain 1)
- PRKCH (protein kinase C eta)
- PRSS23 (serine protease 23)
- PTPN12 (protein tyrosine phosphatase non-receptor type 12)
- PTPRE (protein tyrosine phosphatase receptor type E)
- RAPGEF5 (Rap guanine nucleotide exchange factor 5)
- RARG (retinoic acid receptor gamma)
- RASGRP3 (RAS guanyl releasing protein 3)
- RBMS1 (RNA binding motif single stranded interacting protein 1)
- RBMS2 (RNA binding motif single stranded interacting protein 2)
- RHOJ (ras homolog family member J)
- RSU1 (Ras suppressor protein 1)
- SCARF1 (scavenger receptor class F member 1)
- SEMA4C (semaphorin 4C)
- SH2B3 (SH2B adaptor protein 3)
- SH3GLB1 (SH3 domain containing GRB2 like, endophilin B1)
- SHE (Src homology 2 domain containing E)
- SIPA1L2 (signal induced proliferation associated 1 like 2)
- SNRK (SNF related kinase)
- SOCS5 (suppressor of cytokine signaling 5)
- SPRY4 (sprouty RTK signaling antagonist 4)
- STIM2 (stromal interaction molecule 2)
- SWAP70 (switching B cell complex subunit SWAP70)
- TANC1 (tetratricopeptide repeat, ankyrin repeat and coiled-coil containing 1)
- TCF4 (transcription factor 4)
- THSD1 (thrombospondin type 1 domain containing 1)
- TIE1 (tyrosine kinase with immunoglobulin like and EGF like domains 1)
- TIPE1 (TNF alpha induced protein 8 like 1)
- TNFAIP1 (TNF alpha induced protein 1)
- TP53I11 (tumor protein p53 inducible protein 11)
- UACA (uveal autoantigen with coiled-coil domains and ankyrin repeats)
- UBE2J1 (ubiquitin conjugating enzyme E2 J1)
- ZEB1 (zinc finger E-box binding homeobox 1)
- ZEB2 (zinc finger E-box binding homeobox 2)
